# microprocessor complex

Organism: Homo sapiens
Source: Harmonizome dataset COMPARTMENTS Text-mining Protein Localization Evidence Scores
Set type: cellular component
Association: protein-cellular component associations from automated text-mining of biomedical literature
Measurement: association by text-mining

A protein complex that binds to heme and to pri-miRNAs, and is required for the formation of a pre-microRNA (pre-miRNA), the initial step of microRNA (miRNA) biogenesis. The complex is composed of the double-stranded-RNA-specific RNase Drosha (also called RNASEN) and the RNA-binding protein DGCR8 (heme-free or heme-bound forms). Within the complex, DGCR8 function as a molecular anchor necessary for the recognition of pri-miRNA at dsRNA-ssRNA junction and directs RNASEN/Drosha to cleave the 3' and 5' strands of a stem-loop to release hairpin-shaped pre-miRNAs. (Gene Ontology, GO_0070877)

Genes (32):
DGCR8, DROSHA, DDX5, DICER1, MIR21, XPO5, TARBP1, DCAF12, DDX17, MIR22, AGO2, XRN2, PHAX, OXA1L, VMP1, DDX19B, NEUROG2, FOXN1, MIR146A, MIR145, TARBP2, PDCD4, HAT1, ILF3, AGO1,
DHX9, AIRE, SMAD3, LRRK2, TARDBP, RNASEH2A, ELAVL1
